Set: TG(18:3(6Z,9Z,12Z)/22:2(13Z,16Z)/22:4(7Z,10Z,13Z,16Z))
Species: Homo sapiens
Database: Harmonizome dataset HMDB Metabolites of Enzymes
Link: http://www.hmdb.ca/metabolites/HMDB53130
Set type: metabolite
Association: protein-metabolite associations by manual literature curation
Measurement: association by literature curation

Genes (34):
- APOA1 (apolipoprotein A1)
- APOA4 (apolipoprotein A4)
- APOA5 (apolipoprotein A5)
- APOB (apolipoprotein B)
- APOC3 (apolipoprotein C3)
- APOE (apolipoprotein E)
- CD36 (CD36 molecule (CD36 blood group))
- CEL (carboxyl ester lipase)
- CES1 (carboxylesterase 1)
- CETP (cholesteryl ester transfer protein)
- CPT1A (carnitine palmitoyltransferase 1A)
- CPT1B (carnitine palmitoyltransferase 1B)
- CPT2 (carnitine palmitoyltransferase 2)
- DGAT1 (diacylglycerol O-acyltransferase 1)
- DGAT2 (diacylglycerol O-acyltransferase 2)
- LIPA (lipase A, lysosomal acid type)
- LIPC (lipase C, hepatic type)
- LIPE (lipase E, hormone sensitive type)
- LIPF (lipase F, gastric type)
- LIPG (lipase G, endothelial type)
- LPL (lipoprotein lipase)
- MGLL (monoglyceride lipase)
- MOGAT1 (monoacylglycerol O-acyltransferase 1)
- MOGAT2 (monoacylglycerol O-acyltransferase 2)
- MOGAT3 (monoacylglycerol O-acyltransferase 3)
- MTTP (microsomal triglyceride transfer protein)
- P4HB (prolyl 4-hydroxylase subunit beta)
- PLB1 (phospholipase B1)
- PNLIP (pancreatic lipase)
- PNLIPRP1 (pancreatic lipase related protein 1)
- PNLIPRP2 (pancreatic lipase related protein 2 (gene/pseudogene))
- PNPLA3 (patatin like domain 3, 1-acylglycerol-3-phosphate O-acyltransferase)
- PNPLA4 (patatin like domain 4, phospholipase and triacylglycerol lipase)
- SLC27A1 (solute carrier family 27 member 1)
